Set: PTK2
Organism: Homo sapiens
Source: Harmonizome dataset PhosphoSitePlus Substrates of Kinases
Set type: kinase
Association: substrate-kinase associations from low-throughput or high-throughput phosphoproteomics data
Measurement: association by data aggregation
protein tyrosine kinase 2. This gene encodes a cytoplasmic protein tyrosine kinase which is found concentrated in the focal adhesions that form between cells growing in the presence of extracellular matrix constituents. The encoded protein is a member of the FAK subfamily of protein tyrosine kinases but lacks significant sequence similarity to kinases from other subfamilies. Activation of this gene may be an important early step in cell growth and intracellular signal transduction pathways triggered in response to certain neural peptides or to cell interactions with the extracellular matrix. Several transcript variants encoding different isoforms have been found for this gene, but the full-length natures of only three of them have been determined. [provided by RefSeq, Dec 2010] (NCBI Entrez Gene Database, 5747)
Link: http://www.ncbi.nlm.nih.gov/gene/5747

Genes (17):
- SH3GL1 (SH3 domain containing GRB2 like 1, endophilin A2)
- CDCP1 (CUB domain containing protein 1)
- ARHGEF7 (Rho guanine nucleotide exchange factor 7)
- RET (ret proto-oncogene)
- BCAR1 (BCAR1 scaffold protein, Cas family member)
- ATP2B4 (ATPase plasma membrane Ca2+ transporting 4)
- TRIO (trio Rho guanine nucleotide exchange factor)
- ITGB7 (integrin subunit beta 7)
- NANOG (Nanog homeobox)
- WASL (WASP like actin nucleation promoting factor)
- ACTN1 (actinin alpha 1)
- SHC1 (SHC adaptor protein 1)
- GRB7 (growth factor receptor bound protein 7)
- GIT1 (GIT ArfGAP 1)
- CTTN (cortactin)
- PTK2 (protein tyrosine kinase 2)
- RAC1 (Rac family small GTPase 1)
